Gene list: LU65
Species: Homo sapiens
Database: Harmonizome dataset CCLE Cell Line Gene Expression Profiles
Description: A immortal human cell line cell that has the characteristics: Human lung carcinoma cell line. TKG0442(Deposited from Tohoku Univ.). (Cell Line Ontology, CLO_0050059)
Set type: cell line
Association: gene-cell line associations by differential expression of gene across cell lines
Measurement: gene expression by microarray

High expression (269):
MDN1 FA2H CDC42EP5 EIF2A TESC LOC100505658 TNRC18 PRB4 TCTN3 HPS3 CCDC63 ANO3 RBM41 SIGMAR1 BPIFA1 FSTL4 FMO5 NOC3L EXOSC1 MCTS1 PDE7B ALDH18A1 LSG1 SH2D1B CARD14
MRM2 TRIM42 GRM5 CP PER2 AMD1 CREB3L1 MUC6 TEX13B TAS2R41 LINC00473 UBAP2 MUC5AC ATR LMLN CD55 STOML2 CATSPERD ECHDC1 SMOX PIGO RGSL1 SERP1 NUP62CL RASGEF1A
DMBT1 HYAL1 PDE8A VCP RPP25L AQP5 PSMG3 LCOR ST6GALNAC1 COMMD2 LOC401442 OPA1 BAG1 NR4A2 HP ACOD1 BPIFB4 RNF13 NUP42 UHMK1 MUC5B THAP10 CXCL5 TRAPPC4 ACTL8
C17orf78 INSL4 SLCO1C1 MLKL FAM81A MPZL2 PCDHAC1 FLJ37035 SDR16C5 HLA-DMA NKRF CLDN2 KRT35 FANCG PDE3A PDE8B ZSCAN23 C4BPA MRPL3 AIMP2 MTRES1 LOC285593 RIMKLB CETN1 TMEM143
VN1R5 GSX2 COA1 LOC283038 TSPAN3 DCTN6 PRKAR1B HLA-DMB CLEC4G BCL3 PPP1R2 AFAP1-AS1 KLHL40 SNX8 WWOX SUPV3L1 PSMA2 TRAPPC2L SEC62 HTR3A PAQR5 MRPS17 KRTAP4-11 TRIM23 LEKR1
IDH3A CCDC169 MDH2 MBL1P HNRNPA2B1 TAF2 LINC00589 CCN3 PON3 FAM174C LGR4 RSPH6A ST7-AS2 LELP1 MRAP FPR2 LOC340074 LGSN TUSC2 DNAJC12 HEMK2 CATSPER3 GLIPR1L1 MICU1 SLC19A1
TRAV26-2 KLHL7 FAM9B CHCHD4 CYP2C19 RAD21-AS1 AADAC SENP8 LAIR2 RRP1B NSUN5P1 ATG4A POU4F3 ZSWIM2 GFM2 CHRNA9 LTV1 PHOSPHO1 DDX19A SHISA3 GPR153 FAM149B1 SLC45A3 OR2B3 LOC100507443
CST1 GK5 CCT6A G6PC1 TM9SF3 MYO1E GAL RPL35A WDR53 TOMM7 GYG1 ETFRF1 LEO1 C7orf25 ANKRD18A PAK3 PRDM14 DYNC2I1 GLB1L3 POLB PRODH HORMAD1 LOC100506379 NPM1 CST2
PLA2R1 HLA-DRB6 OR14J1 RDH13 MOS HLA-DQA1 TNS4 MRPL32 NUDT2 LINC00313 CHST6 BPIFB1 TENT5A C9orf43 TERB1 UBE2D4 GIN1 AIFM1 DSCC1 ARV1 LOC100506289 TRMU MLYCD UBAP1 DTWD2
LDHAL6B ALPK3 DET1 PTTG2 COQ3 VRK3 ZNF30 SLC6A14 VWA7 GHITM MCF2L HAR1A ERCC8 ATXN3L IRF2BP1 VPS26A PRKAB1 SRPK3 SPINT3 CSN3 MRPL36 RPH3AL SEC24A UQCRQ GARIN5B
CHRM5 PDE10A SLC25A16 SELENOT RPA3 HLA-DPB1 RORC SEC14L3 NPB SLC35G3 MYNN IL36R ZSCAN20 ABCF2 DPY19L2P3 LOC100506354 STK31 PGM3 FAM187B

Low expression (121):
- COMMD7 (COMM domain containing 7)
- ABRACL (ABRA C-terminal like)
- ZNF354A (zinc finger protein 354A)
- ZDHHC13 (zDHHC palmitoyltransferase 13)
- CSTPP1 (centriolar satellite-associated tubulin polyglutamylase complex regulator 1)
- MACIR (macrophage immunometabolism regulator)
- HDAC5 (histone deacetylase 5)
- ZNF600 (zinc finger protein 600)
- CERS5 (ceramide synthase 5)
- GLTP (glycolipid transfer protein)
- TMEM218 (transmembrane protein 218)
- SLC23A2 (solute carrier family 23 member 2)
- CCDC120 (coiled-coil domain containing 120)
- ZNF430 (zinc finger protein 430)
- PTK7 (protein tyrosine kinase 7 (inactive))
- PNPO (pyridoxamine 5'-phosphate oxidase)
- SCPEP1 (serine carboxypeptidase 1)
- BRAP (BRCA1 associated protein)
- ACTG1 (actin gamma 1)
- TP53TG1 (TP53 target 1)
- TET2 (tet methylcytosine dioxygenase 2)
- ZNF136 (zinc finger protein 136)
- C21orf91 (chromosome 21 open reading frame 91)
- CRKL (CRK like proto-oncogene, adaptor protein)
- P2RX4 (purinergic receptor P2X 4)
- HMGN3 (high mobility group nucleosomal binding domain 3)
- PCTP (phosphatidylcholine transfer protein)
- IGHV1-46 (immunoglobulin heavy variable 1-46)
- DNASE2 (deoxyribonuclease 2, lysosomal)
- TP53I11 (tumor protein p53 inducible protein 11)
- LINC00294 (long independently transcribed non-coding RNA 294)
- LIPC (lipase C, hepatic type)
- LINC00466 (long independently transcribed non-coding RNA 466)
- FLT3 (fms related receptor tyrosine kinase 3)
- RBM43 (RNA binding motif protein 43)
- PKIG (cAMP-dependent protein kinase inhibitor gamma)
- CROT (carnitine O-octanoyltransferase)
- CD99P1 (CD99 molecule pseudogene 1)
- GGH (gamma-glutamyl hydrolase)
- AANAT (aralkylamine N-acetyltransferase)
- DRG2 (developmentally regulated GTP binding protein 2)
- MED15 (mediator complex subunit 15)
- BRD3OS (BRD3 opposite strand)
- IGHV1-2 (immunoglobulin heavy variable 1-2)
- TBC1D1 (TBC1 domain family member 1)
- LRRCC1 (leucine rich repeat and coiled-coil centrosomal protein 1)
- DHX40 (DEAH-box helicase 40)
- LRRC8C-DT (LRRC8C divergent transcript)
- LOC286370
- NPFFR2 (neuropeptide FF receptor 2)
- USP27X (ubiquitin specific peptidase 27 X-linked)
- C22orf39 (chromosome 22 open reading frame 39)
- ZNF559 (zinc finger protein 559)
- SAMD3 (sterile alpha motif domain containing 3)
- OXCT1 (3-oxoacid CoA-transferase 1)
- ZNF875 (zinc finger protein 875)
- SLC35E4 (solute carrier family 35 member E4)
- LOC100507534
- MIP (major intrinsic protein of lens fiber)
- ZNF442 (zinc finger protein 442)
- ZNF516 (zinc finger protein 516)
- ALKBH5 (alkB homolog 5, RNA demethylase)
- ZNF555 (zinc finger protein 555)
- AZGP1P1 (AZGP1 pseudogene 1)
- MAPK3 (mitogen-activated protein kinase 3)
- OPTC (opticin)
- PROK2 (prokineticin 2)
- ODAD4 (outer dynein arm docking complex subunit 4)
- BORCS7 (BLOC-1 related complex subunit 7)
- GZMA (granzyme A)
- MED9 (mediator complex subunit 9)
- NYAP2 (neuronal tyrosine-phosphorylated phosphoinositide-3-kinase adaptor 2)
- NCK2 (NCK adaptor protein 2)
- CNFN (cornifelin)
- WDR54 (WD repeat domain 54)
- STARD5 (StAR related lipid transfer domain containing 5)
- STK39 (serine/threonine kinase 39)
- GSK3B (glycogen synthase kinase 3 beta)
- CYP4F8 (cytochrome P450 family 4 subfamily F member 8)
- TIMD4 (T cell immunoglobulin and mucin domain containing 4)
- GNA13 (G protein subunit alpha 13)
- MYH10 (myosin heavy chain 10)
- RWDD3 (RWD domain containing 3)
- TRIM68 (tripartite motif containing 68)
- SOCS7 (suppressor of cytokine signaling 7)
- TMEM9 (transmembrane protein 9)
- PALM3 (paralemmin 3)
- GRIN2C (glutamate ionotropic receptor NMDA type subunit 2C)
- FAM168B (family with sequence similarity 168 member B)
- ERO1B (endoplasmic reticulum oxidoreductase 1 beta)
- ZNF620 (zinc finger protein 620)
- ZNF611 (zinc finger protein 611)
- PSMA8 (proteasome 20S subunit alpha 8)
- MYO5A (myosin VA)
- FBRS (fibrosin)
- H1-10 (H1.10 linker histone)
- PCNP (PEST proteolytic signal containing nuclear protein)
- PDZD4 (PDZ domain containing 4)
- MEX3C (mex-3 RNA binding family member C)
- USP22 (ubiquitin specific peptidase 22)
- TRAF1 (TNF receptor associated factor 1)
- LOC100506325
- ZNF14 (zinc finger protein 14)
- ZNF426 (zinc finger protein 426)
- LOC100507630
- ZNF688 (zinc finger protein 688)
- EPS15 (epidermal growth factor receptor pathway substrate 15)
- ZNF468 (zinc finger protein 468)
- ZNF160 (zinc finger protein 160)
- TTLL7 (tubulin tyrosine ligase like 7)
- CSRNP2 (cysteine and serine rich nuclear protein 2)
- BTG1 (BTG anti-proliferation factor 1)
- NPPC (natriuretic peptide C)
- BNIP3L (BCL2 interacting protein 3 like)
- TMEM168 (transmembrane protein 168)
- TCP11L1 (t-complex 11 like 1)
- MS4A12 (membrane spanning 4-domains A12)
- COL2A1 (collagen type II alpha 1 chain)
- FAM47C (family with sequence similarity 47 member C)
- LOC100505549
- ZNF253 (zinc finger protein 253)
